Organism: Homo sapiens
Source: Harmonizome dataset NURSA Protein-Protein Interactions
Set type: interacting protein
Association: protein-protein associations by co-occurrence of proteins in complexes recovered using IP-MS
Measurement: protein complex by immuno-precipitation followed by mass spectrometry

Genes (5):
ATP5F1B, HECTD3, VDAC1, ATP5F1A, H4C1

Gene list: PHB
prohibitin. This gene is evolutionarily conserved, and its product is proposed to play a role in human cellular senescence and tumor suppression. Antiproliferative activity is reported to be localized to the 3' UTR, which is proposed to function as a trans-acting regulatory RNA. Several pseudogenes of this gene have been identified. Alternative splicing results in multiple transcript variants. [provided by RefSeq, Jul 2013] (NCBI Entrez Gene Database, 5245)
Link: http://www.ncbi.nlm.nih.gov/gene/5245
